Organism: Macaca mulatta
Source: Gene Ontology annotations
Aspect: biological process
Evidence codes: IBA biological aspect of ancestor; IEA electronic annotation; ISS sequence or structural similarity

Genes annotated directly (5):
- SOX9 (SRY-box transcription factor 9): involved in, IEA; ISS
- HMGB1 (high mobility group box 1): involved in, ISS
- NAP1L1: involved in, IEA; IBA
- NAP1L4: involved in, IEA; IBA
- HMGB2 (high mobility group box 2): involved in, ISS

Genes annotated directly: involved in, IEA (39):
- A0A1D5R8H9
- A0A1D5RGZ7
- BAZ1A (bromodomain adjacent to zinc finger domain 1A)
- CHRAC1 (chromatin accessibility complex subunit 1)
- DNAJC9 (DnaJ heat shock protein family (Hsp40) member C9)
- F7FNY0
- GRWD1 (glutamate rich WD repeat containing 1)
- H1-0 (H1.0 linker histone)
- H1-1 (H1.1 linker histone, cluster member)
- H1-10 (H1.10 linker histone)
- H1-2 (H1.2 linker histone, cluster member)
- H1-3 (H1.3 linker histone, cluster member)
- H1-4 (H1.4 linker histone, cluster member)
- H1-5 (H1.5 linker histone, cluster member)
- H1-6 (H1.6 linker histone, cluster member)
- H1-8 (H1.8 linker histone)
- H2AB3 (H2A.B variant histone 3)
- H2BC1 (H2B clustered histone 1)
- HP1BP3 (heterochromatin protein 1 binding protein 3)
- KAT6A (lysine acetyltransferase 6A)
- KAT6B (lysine acetyltransferase 6B)
- MACROH2A1 (macroH2A.1 histone)
- MACROH2A2 (macroH2A.2 histone)
- NAP1L5
- NPM1 (nucleophosmin 1)
- PADI4 (peptidyl arginine deiminase 4)
- POLE3 (DNA polymerase epsilon 3, accessory subunit)
- RSF1 (remodeling and spacing factor 1)
- SART3 (spliceosome associated factor 3, U4/U6 recycling protein)
- SET (SET nuclear proto-oncogene)
- SHPRH (SNF2 histone linker PHD RING helicase)
- SMARCA5 (SWI/SNF related, matrix associated, actin dependent regulator of chromatin, subfamily a, member 5)
- TSPY2 (testis-specific Y-encoded protein 2)
- TSPY3 (testis-specific Y-encoded protein 3)
- TSPYL1 (TSPY like 1)
- TSPYL2 (TSPY like 2)
- TSPYL4 (TSPY like 4)
- TSPYL5 (TSPY like 5)
- TSPYL6 (TSPY like 6)

Genes annotated directly: involved in, IBA; IEA (6):
SPTY2D1, H3-4, NAP1L2, LOC115945177, LOC706480, NAP1L3

Genes annotated directly: involved in, IBA (5):
- A0A5F7ZRK6
- CHAF1A
- CHAF1B
- LOC115945174 (histone H3.1)
- LOC115945175 (histone H4)

GO term: nucleosome assembly
The aggregation, arrangement and bonding together of a nucleosome, the beadlike structural units of eukaryotic chromatin composed of histones and DNA.
Identifier: GO:0006334
Synonyms: nucleosome modeling
Parent terms: is a nucleosome organization; is a protein-DNA complex assembly; part of chromatin organization
